neurodevelopmental disorder with behavioral abnormalities and childhood-onset spastic paraplegia
Xenopus tropicalis, Alliance of Genome Resources disease annotations

A hereditary spastic paraplegia characterized by mild global developmental delay apparent from infancy, with mildly delayed walking and speech acquisition, mildly impaired intellectual development, behavioral abnormalities, and age-dependent, slowly progressive spastic paraplegia late in the first decade, resulting in gait abnormalities but not loss of ambulation, that has material basis in homozygous mutation in the TBCB gene on chromosome 19q13.

Identifier: DOID:0070718
Synonyms: NEDBSPG
Parent terms: is a autosomal recessive disease; is a hereditary spastic paraplegia
Evidence codes: IEA electronic annotation

Associated genes (1):
- tbcb (tubulin folding cofactor B): implicated via orthology, IEA based on TBCB (Hsa)
